Organism: Homo sapiens
Source: miEAA, miRTarBase mature

microRNAs (19):
hsa-miR-191-5p, hsa-let-7b-5p, hsa-miR-33a-5p, hsa-miR-335-5p, hsa-miR-1305, hsa-miR-184, hsa-miR-208b-5p, hsa-miR-4719, hsa-miR-149-5p, hsa-miR-607, hsa-miR-6715a-3p, hsa-miR-208a-5p, hsa-miR-1250-3p, hsa-miR-193b-3p, hsa-miR-4694-3p, hsa-miR-330-3p, hsa-miR-4804-5p, hsa-let-7e-5p, hsa-miR-1-3p

microRNA set: LRRC8A
